Stem cell, Adipose tissue, Lipoma
Homo sapiens, CellMarker 2.0

Cell Ontology: CL:0000034
Papers: Persistence of CD34 Stem Marker in Human Lipoma: Searching for Cancer Stem Cells. International journal of biological sciences 2015 (PMID 26327807)
Tissue: Adipose tissue
Condition: Lipoma

Marker genes (1):
- CD34 (CD34 molecule): experiment (PMID 26327807)
